# regulation of ATPase activity

Organism: Homo sapiens
Source: miEAA, miRPathDB GO Biological process mature

microRNAs (1):
- hsa-miR-193b-3p
